Organism: Mus musculus
Source: miEAA, miRBase Pubmed precursor

microRNAs (2):
mmu-mir-877 mmu-mir-1224

microRNA set: 17964270
